L-serine:pyruvate transaminase activity
Dictyostelium discoideum, Gene Ontology annotations

Catalysis of the reaction: L-serine + pyruvate = 3-hydroxypyruvate + L-alanine.

Identifier: GO:0004760
Synonyms: L-serine-pyruvate transaminase activity; serine-pyruvate aminotransferase activity
Parent terms: is a L-alanine:oxo-acid transaminase activity
Aspect: molecular function
Evidence codes: IBA biological aspect of ancestor; IEA electronic annotation

Genes annotated directly (1):
- agxt (alanine-glyoxylate aminotransferase): enables, IEA; IBA
